# visceral heterotaxy 2

Organism: Mus musculus
Source: Alliance of Genome Resources disease annotations
Evidence codes: IEA electronic annotation

A visceral heterotaxy that has material basis in heterozygous mutation in the CFC1 gene on chromosome 2q21.

Associated genes (1):
- Cfc1 (cryptic, EGF-CFC family member 1): implicated via orthology, IEA based on CFC1 (Hsa)

Identifier: DOID:0051017
Synonyms: HTX2; Visceral Heterotaxy 2, Autosomal
Parent terms: is a visceral heterotaxy; is a autosomal dominant disease
